Organism: Xenopus tropicalis
Source: Alliance of Genome Resources disease annotations
Evidence codes: IEA electronic annotation

Associated genes (1):
- pten (phosphatase and tensin homolog): implicated via orthology, IEA based on PTEN (Hsa), Pten (Mmu); IEA based on PTEN (Hsa)

Disease: macrocephaly-autism syndrome
A syndrome characterized by macrocephaly, facial phenotypes including square outline with frontal bossing, 'dished-out' midface, biparietal narrowing, and long philtrum, developmental delay and autism that has material basis in heterozygous mutation in the PTEN gene on chromosome 10q23.
Identifier: DOID:0060867
Synonyms: autism spectrum disorder (ASD) with macrocephaly; autism spectrum disorder and macrocephaly; macrocephaly-intellectual disability-autism syndrome
Parent terms: is a autosomal dominant disease; is a autistic disorder; is a syndrome; is a Facies; is a Macrocephaly
